Organism: Mus musculus
Source: miEAA, miRPathDB GO Biological process mature

microRNAs (1):
mmu-miR-2861

microRNA set: negative regulation of pri-miRNA transcription by RNA polymerase II
